NKX2-5 (NK2 homeobox 5)
Homo sapiens, ChEA3 tissue library, pancreas

Content: genes co-expressed with the factor in samples of this tissue

Co-expressed genes (300):
PRPS2, BRINP3, CDC20P1, RP11-329A14.1, CCDC190, RPL7P30, HSPA8P1, ALDH7A1, MRPL39, NUF2, VTA1P1, PDHA1, KLK5, ORC5, UBE2E3, SEMA3A, EEF1E1P1, OSR1, RP11-83M16.3, GINS4, TRIM55, MRPL30, CTD-2554C21.1, RGS4, RTTN,
INTS13, THSD1, PBK, CCNHP1, SGK1, ZNF280A, GCSHP5, SHC3, RP11-864G5.1, RP11-344P13.3, DOCK11, GAS1, RSU1P1, RAB27B, THOC3, GPS2P1, CTD-2516K3.3, HTR6, NPM1P24, MND1, DDX47, CBY2, TPRG1, RP11-570P14.1, DENND10P1,
RP11-77K12.1, RP11-78H18.2, CDC27P2, LMNTD1, NRROS, RCAN1, RFC3, TUBB2A, EPHA4, GSTT2B, RP11-819M15.2, HOXB8, TFAP2A, FSD1, AC022182.2, ASNSP1, WDR12, NPM1P9, AC009487.6, PDHX, RP11-153M3.1, CHCHD3, SLC5A3, RP11-331H2.4, ADTRP,
RP11-114H23.3, TDGP1, CPSF3, CAPZA1, RP11-144L1.8, EIF3M, FAM86JP, CDCA2, FAAHP1, HMMR, ME2, NR2F1, COL6A4P1, RUMY3, CHEK2, NEK2, GLO1, RP11-640N20.6, LSM12, APOBEC3C, RBBP7, YARS2, NPM1P21, NEK2P4, GFM2,
SLC39A10, SLC6A12, MRPS30, F2R, RP11-134K13.2, PKD1L1, PARPBP, HPRT1, CYB5B, AIFM1, C1QBP, DLX1, AK4P3, CCDC68, RPL23AP24, GPSM2, NPM1P6, SEH1L, SIX1, PMS2P10, APOBEC3B, RP11-761N21.2, NOG, RPS7P4, C5orf34,
MRPS9, AC018641.7, NAE1, DDX50P2, AC012512.1, NOC3L, RP11-681N23.1, RP11-382N13.3, SRGN, SLC16A1, ANKRD34B, CTLA4, RP11-196I18.3, CUBN, GLMN, RAET1K, SEMA3D, RP4-641G12.4, PHB2, GABRD, RP11-134E15.2, NPM1, HAUS1, MCM6, MOK,
NPM1P5, RAD51AP1, RPL35P5, RAP2B, TPI1P1, NPM1P51, UAP1, MAK16, PDE10A, H2AP, DNER, WDR75, PSPC1P1, CFAP299, RSPO4, ARMC10P1, GNRH1, NMT2, RP11-457K10.2, RP11-251G23.2, KIF20B, RP11-390K5.1, ICAM5, ERCC1, DRC11,
CCDC77, DNAJC2, SEC63P1, PWP2, DCAF8L2, ATP5MF, IL27RA, ORC3, SCO1, NDC80, THEM7P, SF3B6, SNRPEP4, SDHAF3, HCN1, GART, UTP15, GPAT3, ESCO2, LIX1L, CCT8, RP11-756A22.7, FARSB, FAM216A, TAF5,
RP11-203P23.2, ANKRD50, RBBP4P1, IQCJ, CDC25C, PLK2, LOC102723475, DNM1L, GEMIN5, RP3-382I10.7, ADI1, CKS2, EREG, PTCD3, FAM86GP, RP11-550F7.1, NPM1P12, RPS4XP14, SPACDR, BFSP1, NPM1P38, PRELID1P1, AC083899.3, RPL17P22, DUXAP8,
NDC1, NFU1P2, KCNIP3, SLC25A5, CCNB2, NOL11, ASMTL, SFRP1, SFR1, NUP155, RTL3, RP11-64K7.1, RPL5P24, SUV39H2, SNX7, CDCA7, NUDT19, NIP7, SPRY2, MAD2L1, HSPD1P5, CTD-2550O8.7, PSMD5, OLA1, PRRX2,
CCT4, TXLNG, MT1E, RPS6P25, AP000304.12, LRRC40, RP11-312J18.5, RP11-216L13.17, TTK, HK2P1, NPM1P35, TPTE2P6, ZMYM1, ACOT9, AC104843.3, PSMC2, FANCB, CSE1L, CCT7P2, DPYD, MIS18A, SUPT16HP1, RPS7P14, DPH6, PTTG1,
UGT1A12P, RP11-556O9.4, AC016712.2, GPX1P1, MRPL19, RP11-321N4.5, TPTE2P3, SASS6, GMPS, RP11-314A20.1, SRPK1, SPRY4, PTCD2, NLN, CTA-313A17.3, RPSAP22, SLC66A1LP, KLHL10, TUFM, SAAL1, LIPA, NIPSNAP2, PSMG1, NUSAP1, DLGAP5
